# rough endoplasmic reticulum

Organism: Drosophila melanogaster
Source: FlyBase phenotype annotations (phenotypic class, or the anatomical structure affected)

Genes whose perturbation gives this phenotype (4):
- Bsg (Basigin): Bsg<δ265> (somatic clone) PMID:15928045
- garz (gartenzwerg): garz<Δ137> (embryonic stage) PMID:22302994
- ninaG (ninaG): ninaG<P330> PMID:15640158
- Sec24CD (Secretory 24CD): Sec24CD<unspecified>
